Organism: Candida parapsilosis CDC317
Source: Gene Ontology annotations
Aspect: biological process
Evidence codes: IEA electronic annotation

Genes annotated directly (1):
- CPAR2_603180 (uncharacterized protein): acts upstream of or within, IEA

Further genes annotated to more specific terms (32):
LAB5, HMG1, CPAR2_300800, MET1, CPAR2_209820, ACS2, CPAR2_209840, SNZ1, CPAR2_209830, TES15, ERG13, CPAR2_203640, MET2, CPAR2_213400, MVD, CPAR2_701500, MET14, MET13, CPAR2_104170, MET6, CPAR2_107990, CPAR2_807090, CPAR2_303040, CPAR2_105990, MET15,
CPAR2_209810, CPAR2_212140, TRX1, PHO113, MET3, CPAR2_404160, ACS1

GO term: sulfur compound metabolic process
The chemical reactions and pathways involving the nonmetallic element sulfur or compounds that contain sulfur, such as the amino acids methionine and cysteine or the tripeptide glutathione.
Identifier: GO:0006790
Synonyms: sulfur metabolism; sulphur metabolic process; sulphur metabolism
Parent terms: is a metabolic process
Child terms with annotated genes: sulfur amino acid metabolic process (11); sulfate assimilation (4); acyl-CoA metabolic process (13); lipoate metabolic process (1); coenzyme A metabolic process (1); thiamine-containing compound metabolic process (3); sulfur compound biosynthetic process (15)
